Organism: Homo sapiens
Source: Enrichr library Rare Diseases GeneRIF ARCHS4 Predictions
Set type: genes associated with a disease
Resource: https://www.ncbi.nlm.nih.gov/gene/about-generif

Genes (200):
TBATA, C3orf22, TBC1D28, CCDC54, RP11-98J23.1, CRISP2, SPATA31C2, GTF2IRD2, RP11-974F13.5, IQCF4P, PEX26, PGK2, CLK3, GOLGA6L22, GARIN2, RP11-727F15.14, HOMER2P2, CCDC185, CIMAP1D, AP4S1, RP11-307A17.2, RP11-726G1.1, ACKR5, MEIOC, MORN3,
H1-7, CCDC9, CCDC136, KXD1, AZIN2, ACSBG2, GTF2IP20, ODF1, LMNTD2, GARIN1B, RP11-457D20.2, SMCP, VCY, SPZ1, RNF133, TXNDC2, RP11-404K5.2, UBQLN3, FAM153B, SLC6A10P, SPATA31C1, SPPL2C, FAM209A, RP11-244K5.6, C15orf40,
MROH7, ZNF101, SPEM1, RNF148, CRX, PRM1, KCNMB1, USP6, GTF2IP7, ZBTB8A, FNDC8, HSPA1L, RILPL2, TMEM191A, KIF2B, FNDC11, HMGB4, MTHFD2P1, PRNT, TPPP2, BOD1L2, RIMBP3, C10orf120, SLC35E3, TBC1D29P,
PRM3, DNAJC4, AC130709.1, CCDC188, OR11K1P, ZNF70, GOLGA6L2, RP11-526D8.7, FSCB, GARIN6, RP11-566K19.5, RP11-249L12.1, OXCT2, RP11-1023L17.2, DUSP21, TRIM42, SPATC1, SPACA6, TRIM72, ACTL7B, FAM187B, PCSK4, LPIN1, MROH5, ACTRT2,
TEX38, GOLGA6L5P, TMEM191C, C20orf173, ALG14, TEX55, RP11-114H24.2, SLC36A2, GARIN5B, BPIFA3, SMIM2, RP11-613H2.1, RP11-486O13.5, DNAJB8, PPIAL4G, SPATA31A5, KLHL33, STPG3, OAZ3, UBL4B, BTBD19, SPATA31E1, AP1M1, C10orf62, MTO1,
GOLGA6L10, RP11-1379J22.7, SPATA3, RP11-100G15.12, OR2H1, RP11-93O17.2, PRM2, AKAP1, GTSF1L, PPP1R2C, RP11-848G14.5, ZMYND15, ACTL7A, KLHL10, SMKR1, VCY1B, AF131216.1, DNAJB7, TPD52L3, CHST12, GOLGA6L17P, TMCO5B, RP11-104H15.12, DDI1, SCLY,
LELP1, TEX44, SPEM2, ZDHHC19, HOMER2P1, RP11-578F21.4, ADAM6, TCP11, CFAP144P1, GOLGA6L7, RNF151, PRR30, CCDC127, NPIPB4, CDK11A, SOFU1, GOLGA6D, METTL21A, TSSK2, CAPZA3, CABYR, SPATA31F2P, GARIN3, MS4A14, TMEM191B,
FUNDC2P2, RP11-384K6.6, DRICH1, MYH7B, TNP1, TSPAN16, CDKL1, GOLGA8F, SPMAP2, UBQLNL, ISG20L2, TTLL8, TSKS, SPACA4, SPATA31F1, C5AR2, RGS22, C20orf141, ZNF774, NSUN4, PHF7, ACOT11, TSSK6, SRRM5, GOLGA6L6

Gene list: 3 methylglutaconic aciduria type I
